Factor: E2F6 (E2F transcription factor 6)
Organism: Homo sapiens
Source: GTRD 20.06 (part 3 of 7)
Method: at least one ChIP-seq meta-cluster of the factor in the promoter, -1000 to +100 bp from the transcription start site

Bound genes, continued:
LINC01140, ENSG00000267282, LOC124902453, CXXC1, PALB2, SPECC1L, BLOC1S1, ENSG00000234426, TTLL10, ZNF385D-AS1, LOC107984918, ENSG00000277524, ENSG00000255679, CDC37L1-DT, DEFB133, LIMA1, SYT2, AC137590.2, NDUFS7, LINC01607, AL353708.1, ACBD7, LGALS8-AS1, NOCT, AC113615.1,
ADCY1, ADGRD1, ENSG00000227946, RNU6-1154P, ABCC9, NAALAD2, ENSG00000267658, ZNF717, ANKHD1, AL139099.4, MYO1E, CDKN1C, ENSG00000276991, ENSG00000268510, SMARCC2, CECR2, HTATSF1, AC011731.1, APOL3, ANXA2R, DNAAF19, SOX12, UBE3B, PLAGL1, LRRFIP2,
RND3, CARM1, DNER, MIR7974, TRAIP, ENSG00000232549, ZNF814, TGFB1I1, PRORP, ADGRE5, ENSG00000230124, SLC38A6, TMEM125, VOPP1, PLEKHM3, TBC1D8, DVL3, RFX5-AS1, VSTM4, LOC105375523, DVL2, ARID1A, AC008750.5, PBDC1, ZNF365,
ESYT1, ENSG00000226419, ACTR1B, ZNF554, COL24A1, C20orf204, TAF1, MIR9-1HG, COG3, IQANK1, OSBPL7, LYRM4-AS1, EN2, CD24, TSFM, SLBP, ENSG00000273331, SH3BGRL2, AL672277.1, ABCB10, SLC25A14, DENND4A, AC093484.2, EMSY, ALG11,
FAM156A, TFB1M, TEX13B, TNFSF13B, PTCH1, KCNA6, AC097639.1, SGSM2, ENSG00000260927, TJP1, OSBPL9, EFCAB6-DT, AC092279.1, LSM2, DDX24, CREB3L4, SF3B6, NCAPG, RRP9, SMIM14-DT, KLF2, AP003385.3, MIR375, ZNF207, HMGCR,
SPTLC3, HCN3, SP9, ASPHD1, ST7-AS1, NATD1, MT3, ENSG00000278077, ENSG00000260031, ENSG00000251003, EXOSC8, SUPT20H, TMOD2, POMC, PICSAR, CIT, ENSG00000258982, ENSG00000229931, CHD9, ISLR2, UQCR10, DHRS4-AS1, SYCP3, LOC100422526, ENSG00000259784,
DPYSL2, SLC25A30, SPRED1, ENSG00000279907, AC003986.3, CPT2, DHX34, MED17, PPWD1, ANKRD7, RPGR, POPDC3, DGKD, GATD1-DT, WWP1, AL451007.2, ENSG00000254427, DNAI2, TGFA, LYPD5, ARHGAP11A, ZNF281, TRAPPC1, ABCC11, TMEM131L,
PIGH, MCM3, CEND1, COBLL1, CLIC4, FAM3A, NAA30, NUP107, PTGER1, ARMC6, GMIP, FAUP4, H2AC7, ENSG00000273015, AGAP3, ENSG00000261439, TP53TG1, OSCP1, NR0B2, SERPINC1, VDAC1P13, GTF3C3, CHRNB4, ZNF221, WSCD2,
SELPLG, TMEM203, CACTIN-AS1, CYB5R2, ENSG00000213783, ZNHIT1, RALB, PPP1CB, TRAPPC11, BTBD19, ENSG00000259720, AC040174.1, ENSG00000259171, RNU6-92P, LINC02983, PROK2, LINC02610, DCTN4, NME2, PIAS1, PDE1C, SLC60A1, IGLV1-51, CASC11, LINC02961,
TANGO6, SRR, UBXN2B, MCEE, PKD2, ENSG00000253887, ANAPC10, ENPP3, GZF1, LRRC4, PYGO1, KILH, LINC01300, ENSG00000144455, UBLCP1, GAL3ST4, AC112484.1, RAD21L1, NOL4L, ENSG00000272980, ALCAM, CCDC13, AC135048.3, ACE, FAM168A,
MRPS21, ZNF25-DT, KRT15, SH3TC2, SUSD3, CDCP1, AC005618.2, AL583722.2, CCDC34, SPATA22, CTTNBP2, AQR, ITGA9, IGHD3-22, PNMA2, KLC1, NUDCD2, APH1A, UROD, KIFC2, NRXN3, METTL26, IFT74, ALS2CL, CDC25A,
LAMA3, LARS1, ITSN1, DAP3, ARMCX5, GATA1, RXRA, CTBS, ZNF575, IMMT, MRPL34, TLX3, FAM131A, KCTD9, ENSG00000229862, PLEKHO1, LRP2BP, AC084398.2, ENSG00000256861, TTC9B, EIF4G3, ITM2B, ENSG00000234232, XBP1, RAP2C-AS1,
MYBL1, DHX8, DEGS1, SLCO5A1, PLCD3, PRXL2B, WNK4, NUDT7, WRN, AC006483.2, ENY2, NDST1, ENSG00000248884, H2BC15, RSBN1L, ENSG00000223349, FAM9B, OSBPL5, RNF182, AC009560.1, MRPL38, CSNK1G2, MEF2C-AS1, RLF, RTN4,
RNA5SP243, RAC2, RPL10, ENSG00000258101, C1orf216, TMEM35B, IBA57-DT, NSG2, MAPKAPK3, TOR2A, ENSG00000272170, TTC9C, CDC123, NKX3-2, ATP5MF-PTCD1, DPY19L2P4, MAP4K2, TLE2, ZDHHC8BP, KCNF1, KRTCAP3, LRP3, EXOSC1, AL160408.3, ID2,
ENSG00000259053, ELF2, RPSAP57, SNAPIN, TSLIG1, MAPK12, TMEM141, MECOM, AL022341.2, ZNF592, PIK3R5, FANK1, RN7SL30P, SYCE3, C12orf42, PDSS2, FBXL18, A2ML1, C6orf136, ENSG00000270761, HSPA12B, RASD1, SPART-AS1, SRGAP2, PFN4,
DDOST, ENSG00000236751, DNAJA2-DT, TMEM123, LYRM9, SELENON, RCC2, C19orf38, FLJ46284, ZNF677, LINC01664, AL359764.1, ENSG00000233190, FAH, RANBP1, KCTD10, SELENOV, HPS5, AL645608.8, HNRNPAB, CLN8, ECI2-DT, PCK1, ADARB2, TMEM154,
MUC6, BX322234.2, TFAM, ENSG00000253395, ENSG00000223797, SMNDC1, RPL13P5, AL138966.2, BABAM2, KIZ, MRPL40, SCPEP1, HLTF-AS1, SRRM2, LINC01551, INTS3, ENSG00000256633, ENSG00000164616, ENSG00000250264, SLC25A13, ENSG00000272525, VTA1, PNRC1, E2F1, MRPL51,
MIEF2, ENSG00000261220, VIM-AS1, ENSG00000215790, FNDC10, RFX5, SLC5A4-AS1, AC093904.1, H1-3, FADS2, AC003101.2, SRGN, MIR5787, ENSG00000276087, ARHGEF6, RBM7, PCCA, LOC105373440, MARCKSL1, NUP43, ARHGEF28, ENSG00000283142, LINC00173, GLA, SPOP,
EMG1, OSCAR, SNRNP27, LSG1, ZNF655, TSPOAP1, ENSG00000216775, CAV1, TMEM200A, HAGH, MBD2, LINC00910, HEXIM1, HCN1, LINC01451, FSAF1, SLCO6A1, NFYC, PROKR1, ENSG00000225969, GPATCH11, WNK2, DNAI4, MARCHF7, LINC01639,
CCT6B, ENSG00000233225, SLC30A1, GALNT16, EMC6, LDHC, ZBTB25, NUDT18, ZNF512B, SUSD1, ENSG00000250299, ENSG00000249540, S100A14, MRPS30, PPP4R4, AC007405.2, ENSG00000251209, ENSG00000236491, AC099811.5, TAF3, ENSG00000229204, TEX22, STARD8, RAB3C, JPH1,
OLA1, CFAP263, HNRNPDL, PEBP1, PROSER2-AS1, RMI2, CEP78, GRWD1, AC020659.2, CLYBL, BAD, PSAP, LINC01448, MIR548XHG, USP43, LGR4, RN7SL160P, CLUL1, LINC01201, PSMA6, LOC124901405, ACRBP, ARID5A, ZNF711, FCHO2,
G6PD, WDFY2, AC087521.1, SEPTIN5, SMG8, DBI, FAM184A, PRSS27, FSIP2, ENSG00000253483, IKZF1, RAB40B, GAS6-DT, UBE2E2-DT, H2BW2, PSTK, MAD1L1, SLFNL1, ENSG00000100101, HDAC4, TUBAL3, HSF1, FTL, PLIN3, SZRD1,
PNCK, CABP1, ENSG00000250644, SFI1, TBX20, MIR4522, RAP2C, KAZN, VPS37A, RABL2A, PCDH10-DT, ENSG00000235285, AC096649.1, PNPLA3, DAAM1, ENSG00000225850, RAB3IP, GOLGA6L2, CREG2, ZNF2, SELENOH, ACY3, AC007991.3, ZFYVE26, SEMA3G,
BLZF1, ZNF442, SRP19, POLR3K, ENSG00000274259, MIR4754, AC004895.1, LINC01115, MOV10L1, RNF227, KIF2A, LCMT1-AS1, KCNH5, THOC1, THBD, HIBADH, MIR3190, SERPINH1, MAP4K1-AS1, ENSG00000272459, LSS, DHX57, ARSG, ENSG00000267905, ZMYND19,
KRIT1, CEP290, MT-TP, RIC8A, AC233976.1, PDPK1, NDUFV1-DT, MRPL49, SNORD37, CYFIP1, ASNSD1, EFCAB7, ZFC3H1, JAKMIP1-DT, CUL5, FAR2P3, LDLRAP1, UQCC6, GSAP, ENSG00000230091, TDRD6, LRRC3, AL603832.1, AC010325.2, ODAD4,
PEX10, ATG10, AC016738.1, AC134682.1, ENSG00000235051, SHKBP1, PAQR5, MAP2K5-DT, ZNF620, PRPF4, PXK, AC010319.5, ENSG00000267002, RPS27L, U2AF1L4, ENSG00000246596, ZNF692, JMJD6, MBNL1-AS1, KCNK15, ENSG00000236021, AL592166.1, CCDC134, AP001180.2, DDX21,
ATXN3, SF3B5, TAMM41, PAPPA, ZNF217, NUP93, HSPA1A, LEPR, LIMD1, HNRNPLL, ENSG00000229836, MRPL44, PHYHIP, CBARP, AC103952.1, CLDN12, AC011484.1, MTMR14, LOC105370941, ATP1A1-AS1, ASTN2, TGFBR3L, AFP, ENSG00000242686, LINC01011,
SH3D19, PDXDC1, HAPSTR2, TK1, TMEM187, LLGL2, DYNLL1, CSNK1G1, RNU2-63P, CLMP, ARID3C, PTPRH, DOP1A, ZFP41, CLPP, FBXO21, SH3GL3, SEPTIN11, POLR1E, NKAIN1, CORO1A, TRMT9B, STX5, ENSG00000214900, CWC27,
DRC5, RNU2-2, CDK20, ZNF69, USP34, HTT, PAICS, NKIRAS2, EGLN1, ENSG00000283321, FZR1, EHMT1, AVEN, SPCS3, LINC00237, SMTN, ENSG00000140650, GPR137B, RPS6, NABP1, COASY, TIMM50, CLDN23, ENSG00000234062, RGS20,
AL392172.1, ARL6IP6, MIR3180-5, BCL2, APBB3, SCAF1, SCAF11, ARL6IP4, SNPH, UXT-AS1, ENTPD1-AS1, ZNF467, ENSG00000266604, RNF212, MRPL42, GAL, AC135048.2, MPDU1-AS1, ASCC3, ENSG00000223749, SEH1L, CDCA2, MPST, GPR137, NIP7,
AKNA, HIVEP2, BDNF-AS, ENSG00000279879, ENSG00000232298, NAIF1, GHRHR, ENSG00000232229, GSTP1, USP22, LYSMD3, COP1, SNORD42B, PTF1A, TMEM256, AC007686.3, CLEC16A, RHOA, NXT2, POLR2J3-UPK3BL2, UGDH, ENSG00000257622, ABCD1, FOXM1, PLEKHJ1,
HSPE1, BNIP3, MCTP1, ENSG00000259425, TRIM59-IFT80, ENSG00000267348, MT1X, NFIC, LRRC63, MIR6068, IPO13, SEL1L, HOMEZ, ADAMTSL3, RPL13P, ENSG00000256742, AASDHPPT, ENSG00000234336, GOLT1A, CCT5, WNK1, ENSG00000275645, SRSF5, AL451085.1, AC007493.2,
MPLKIP, GMNN, FRG1CP, DPH7, RNF11, ENSG00000231154, MTERF4, CHCHD10, ARIH1, MIDN, ENSG00000274798, PODXL, SMURF2, ENSG00000277755, ENSG00000230061, LINC00574, NCK1-DT, AC040934.1, ZNF749, USP31, SAT1, KLF2-DT, TTC38, ERC1, CDK6,
TULP2, MTERF1, RNU7-124P, ULBP1, PDP2, SEPTIN9, LINC00847, TMEM230, MAP3K9, NUDT11, KDF1, AL137071.1, USE1, CHGB, SLC25A48, N4BP1, IFNL4P1, EIF3K, SLAMF8, KCNH4, CHAMP1, TRAK1, ENSG00000215734, ZNF616, TH2LCRR,
MAPRE3, PYY2, GUSBP2, QNG1, ENSG00000259717, ENSG00000271938, RIDA, ENSG00000271380, NEU3, CTPS2, STK36, ZNF582-DT, MAP3K20, C2orf92, GINM1, ST3GAL5, ADH5, MFSD2B, LINC02372, FBXO45, PPP6C, ENSG00000279368, SCO1, COPS4, RLIG1,
RN7SKP110, ARID2, BUB1, RABGGTB, AP003419.2, ZNF468, IMPA2, AC099343.2, SESN1, ENSG00000272104, TICAM1, DDX51, PRUNE1, STARD4, COL4A5, ZNF385C, CLEC2D, MIR1293, STRN4, MIR378D2HG, SLC34A2, STAG3L5P, LGR6, WDR37, GSTK1,
SNAI3-AS1, PROCA1, ENSG00000225156, BCLAF1, NUP42, H4C5, TDRD12, AC105935.1, COMMD4, KRTAP5-5, APOC1, TGILR, CD40, NEU1, FBXO15, LMNB1-DT, AC021549.1, FAM162A, ATRX, AL591684.1, ENSG00000124224, TAX1BP1-AS1, KCNC4, TTK, DUS4L,
ENSG00000239539, HSPA2-AS1, MTBP, ERGIC3, ENSG00000237879, TRIM28, SSRP1, RAB11B-AS1, RPIA, KIT, TCAF1, FNTB, AC084082.1, ZNF542P, RPP40, TOP3B, ENSG00000258569, ENSG00000214439, ENSG00000265179, AL513314.1, AACS, CEP89, TUBA3E, EIF2S3, ZNF589,
MGAT3, NAA38, ENSG00000275069, SYT12, TBC1D22A, CHST11, LHX9, TTC28-AS1, AL645608.7, TTBK2, DGKE, CALU, AC087190.2, PKMYT1, MED21, NAMPT-AS1, CUTC, PALS2, FNIP2, SLC9A7P1, MAN2C1, PLCB3, ORC5, TACC1, ZNF862,
CPAP, CHD1, SF3B4, TMC8, KIF11, FRMD8, P4HB, TMEM11, MED26, B4GALNT3, FAM181B, GKAP1, GPR158, AC008686.1, SYTL3, CMIP, AC021422.1, RNVU1-22, CRYZL2P-SEC16B, NISCH, EEIG2, SLC35D1, PRPH, ENSG00000225194, RPP38-DT,
SUMO1, IRX5, ENSG00000278934, SUGT1P1, PLK2, RAB8A, SH2D2A, MED12, RTN3, GMDS-DT, TAF11, APOL1, ENSG00000255916, ANAPC11, STAG3L3, EXOSC3, GABARAPL2, ENSG00000235214, CAMK2D, CAPN14, ENSG00000259316, ZCCHC8, FAM117B, LINC02716, ENSG00000266824,
PEPD, ITFG2, AL359710.1, TMX3, TRIM26, AGRN, GMFG, HSF2BP, TBC1D13, ZNF324B, GOLGA8A, ENSG00000253954, PPIH, TMEM242, ZSCAN22, ENSG00000279901, CADM1, DPP3, EID3, MIR4470, ENSG00000280231, CLCN4, MAP3K12, TASOR2, ZFP36L1,
EXO5, PITPNC1, SLC25A51, AL355075.4, LINC00898, EDEM1, PHC1, RAD23A, TBC1D10B, LRIF1, SOS1, MALT1, HYAL3, LINC01775, PANK1, STK33, PFDN4, CD59, TMEM117, NSMAF, ENSG00000273796, ENSG00000279161, RPS6KC1, SPATC1L, ICA1L,
RBM18, AL132712.2, SLC26A6, ZNF536, ENSG00000236333, ADK, ENSG00000242073, GLB1L2, ENSG00000269153, FAM78B, ST3GAL2, COA5, EHD1, ENSG00000204352, ENSG00000227910, TTI2, CNOT4, CISD1, EIF3M, COQ10B, FKBP10, VIPAS39, CCDC110, PPARD, CSNK1G3,
STK4, PROCR, DUSP7, TRMU, C14orf39, HGD, SMIM1, LOC101929536, COA3, LINC01503, C1orf50, GARIN1B, SEPTIN7, ACOXL, TMC7, IGF1R, ENSG00000253720, RNU1-1, ENSG00000279708, STAT4-AS1, SLC11A2, HECTD1, DGAT2, AC013394.1, RAD51,
HRK, CIMIP2C, TENT5B, SLC36A1, ARSD, POLH, ENSG00000272274, APMAP, ENSG00000224647, PRDX6, LRP5L, FGF14-IT1, WAPL, NCK2, RTL8C, ENSG00000272562, FXYD4, SPATA33, MIR4297, RAB11FIP2, CEP70, KCTD1, CPB2-AS1, HOXB7, SCRN1,
NIT2, ARHGEF16, PRPSAP1, ASCL1, LXN, AC016877.3, ARHGAP21, ENOX2, AC022146.2, AL034548.1, MTARC2, GAS1, ENSG00000272884, GLI4, GJA3, MMADHC, ENSG00000261886, MSI2, NIFK-AS1, AUNIP, RNVU1-6, TACO1, PRPSAP2, ZNF92, SLC4A7,
ZNF513, ADARB2-AS1, EIF2B1, SNX29, CCDC12, MFAP3, LOC105372165, SCG3, TTC27, LOC101929073, NCOA4, RNVU1-3, AC013565.3, RNU6-9, IGFLR1, HP1BP3, AC068987.2, RTCB, PLEKHH1, FGFR1, WDR35, PTCD1, MYBL2, BABAM1, ADGRA2,
PGAM1, SYVN1, EXT2, ENSG00000256725, GCSH, ARMH1, QTRT2, MIIP, TNFRSF14, PARP10, ENSG00000267360, LOC646548, CNOT2, IPPK, ZBTB24, RDXP1, IFRD1, FAM111B, NFIA, ZNF77, RSAD1, BTBD6, AC026770.1, CCDC152, AMER3,
RALY, MACIR, CEBPA, MIR5093, LRRC8C-DT, BCCIP, PTMS, MAGI3, USP46-DT, ZNF878, GMPPB, ENSG00000272741, SLC23A1, AC068205.2, ENSG00000263958, ATP6V1C1, AC100778.3, IL11RA, USP24, NUCKS1, CHST9, SORBS2, LINC02202, C2orf15, TAOK3,
KCNQ5, CALR3, B4GALT6, ARHGAP25, SORL1, EBP, ENSG00000182912, SDHAP3, RRAGA, RSF1, HS3ST3B1, SNHG8, ISCA1, ABCB8, MED11, ETNK1, NCBP1, ZDHHC13, MAP2K1, ENSG00000223475, SNX15, LFNG, LTBP2, RAB2B, MEF2C,
GNAI2, MIR6737, ESYT3, DUSP13B, TRIM2, UBE4B, ENSG00000270876, ARMC5, CDC73, ATG3, CSTF2T, ZNF266, AL023284.4, FRG1, NARS1, RNU1-38P, KIF3C, FBXO41, GFI1, ENSG00000226900, TMEM80, CIAO2A, ZNF385A, CTB-30L5.1, CENPV,
AC015908.4, MBOAT1, CFL1P1, ZNF622, STXBP5-AS1, LCAT, POLE, LIMS2, ARFGAP3, CTC1, GAP43, PPM1G, MAZ, LINC02587, SGMS2, RESP18, ITGB8, AC008406.3, SYNGR3, CENPA, CNNM4, AC010205.1, MIR7-3HG, LIAS, TUBD1,
AC008543.5, PPP1R16B, VEGFC, DEAF1, LOC124905258, AL358790.1, LYPLA2, TMEM158, ENSG00000256825, PCYOX1L, LOC124900473, NEURL4, ENSG00000261239, VIM, NEK4P2, SCARB1, ENSG00000225979, ACADSB, METTL4, LETR1, LINC02193, TMEM44, SLC25A39, LOC105373352, AC010997.5,
PARD3, PSMB10, AKAP3, CHODL, Z99572.1, CD82, SLAIN1, MMP17, LINC01169, VAPA, AC012506.2, COG6, CCDC163, NAPA, TP73, UBE2T, ENSG00000275540, JAK2, NMNAT1, DNAJC3-DT, KLF1, USP11, RELN, DPM1, ENSG00000166848,
VMAC, CCDC85A, ELANE, AMMECR1, RPRD1A, ACSL3, AL035404.2, MVB12A, TXLNGY, LOC100288637, GABRA5, GFPT1, PACC1, CKAP2L, TAGLN2, COMMD3, ACBD5, TMEM170B, SNORD50B, TSPAN13, ENSG00000270412, CERKL, PIGT, TRPC2, SCARF2,
ZNF585A, AC015813.4, PORCN, TMEM60, ANKRD27, AL360270.3, ID2-AS1, TPTEP1, AL357673.2, FUNDC1, HAUS5-DT, ZNF454, HTR3E, KDM3B, ENAH, MAPK8IP3, MILIP, BLVRB, PIP4K2A, ZNF525, SRFBP1, LCN10, AC098614.1, ZNF783, LRCH4,
RNF175, HDIP1, RABL6, PPP1R35, CEP55, ENSG00000235910, SUZ12, PPP2CB, LINS1, TMEM204, STAT5A, EIF4EBP1, ENSG00000259353, SESN3, CTNNA2, B3GNT5, C6orf132, CLDN6, IGLV6-57, ENSG00000234713, BORCS7, SNAPC2, SNX30, TOGARAM2, KIAA1143,
SFRP5, AGGF1, C1QB, SPIDR, MIR202HG, HSD11B1L, ASF1B, ENSG00000265257, GABBR1, MED12L, AC104985.1, ZNF493, UBE2H, RPS19, MAP3K2, FHOD3, ENSG00000200084, MIR4519, LRRC25, CTSS, MRPS31, PRKAA2, NUCB2, DCP1B, MIR4739,
CLNS1A, TCOF1, PARD6G, TFEB, H2AC12, AP000781.1, SLC39A1, LINC01399, TUBB3, OTX1, SLC23A2, ZNF528, ORAI2, AL132655.3, SLC35A4, ENSG00000256591, SETMAR, IRF2-DT, VAMP1, SCAMP1, PDE4C, ANKRD2, RNF5, B3GALNT1, PCNT,
IFT70B, ENSG00000258674, DENND2C, AP005137.2, HHEX, SSU72, AC093512.1, CRTC1, MCF2L2P1, ST6GAL2, RBP4, PDXDC2P, PCF11, LOC101929408, TRAPPC14, RASSF10, ENSG00000223768, TSR1, COMT, NR2C2, ENSG00000269019, GALNT9, GPR89P, USP53, KDM4D,
CAP1, ISY1-RAB43, EMILIN1, HEY2-AS1, CTDSP1, IFT46, AACSP1, RAB1A, HLA-F, TMEM254, CREB3L1, PIP5KL1, FANCL, HECTD4, MFSD6, BTG3-AS1, LINC01254, VESTAR, TMEM53, CARMIL1, NDRG1, EAPP, SHROOM1, ENSG00000226074, TAX1BP1,
CLMN, ENSG00000243193, PSG6, CYB561D1, ENSG00000269961, MELK, GIPC2, PRMT5, AC243585.2, PPA2, LINC03102, RNF13, ZNF426, LOC107986277, AL358613.2, PMS2, PRKCSH, ENSG00000256594, NOL3, DICER1, TMEM237, FO704657.1, ENSG00000234076, GPR199P, SDAD1,
KL, AC074032.1, MGAT4A, RBFOX3, CFAP161, PMS2CL, ENSG00000242440, AC004542.1, ENSG00000268750, GPATCH8, AC112176.1, EIF2D, ENSG00000242308, PAK2, WEE2-AS1, LINC01970, AC079790.1, BTG2-DT, SNORD35B, DCAF4, ENSG00000248275, ENSG00000274269, TMEM50A, KPNA3, LCP1,
TEX38, MAGT1, SLC25A42, WRNIP1, CCDC177, LMNB2, EEF1AKMT2, ITPR1-DT, ZNRD2, ABCC13, SLC24A1, SNORD55, TBCK, RNF214, EIF5A2, TIMP1, RRM2B, LINC02280, ITGB3, LINC00954, DDX19A, HMGCLL1, CHMP7, ENSG00000124593, TOP3A,
ATP13A3, TMCC2, LINC00957, TRIM41, LINC02722, FSD1L, ZNF418, RITA1, C19orf25, ZBTB12, LNP1, ENSG00000225511, ENSG00000228350, UFSP2, ENSG00000213160, FAM111A, SLC25A28, SORBS3, ODF2, URAHP, ENSG00000238058, FMO5, NDUFAF5, PINX1, METRNL,
AL138895.1, ELP4, MIR193BHG, ABHD18, AGL, CISD2, KLHDC7B, PRR35, ABHD13, VPS72, AC023389.1, CDKL1, RARS2, ENSG00000232022, ATOSA, API5, AC114956.3, FASTKD2, TMEM63B, DNAAF4, RRBP1, RFC2, RUSF1-DT, IGDCC3, RALGPS1,
PIK3C2A, STEEP1, VEGFB, TMEM109-DT, RNA5SP21, ZNF425, MIR9-1, MYO5B, GOLPH3L, IRAG1-AS1, ENSG00000257390, TMEM67, DHFR, HEXA-AS1, AL137802.2, RAG2, HK3, CORO2B, TCF7, ENSG00000230385, ENSG00000223508, MFF, AC008897.2, RPS18, SSX13P,
ENSG00000227540, AL008635.1, RUMY1, LSM3, TMSB15A, ALDH1B1, ENSG00000232727, LNX1, DUS1L, C8orf48, CXCL3, CERCAM, FARSA, TMEM147, RNU4-1, AL162386.2, NFKBIB, ANK3, NDUFB4, HYI-AS1, ENSG00000276609, IARS2, ENSG00000262001, ENSG00000225864, VPS37B,
SAXO3, KLF16, LRIG2, H2BC12, ZNF665, FBXL17, RBBP4, BICRA-AS2, GNG10, SFR1, SETD2, FAM219A, TMEM102, AC084125.4, SLX4IP, SLCO1A2, E2F6, CSKMT, OPRK1, SP4, CLINT1, ENSG00000186854, CHP1, EML2, ZCRB1,
REEP6, KPNB1-DT, ENSG00000259867, ANAPC16, UBE2E2, ENSG00000233139, SEMA5A, EXOSC10, INSRR, TLCD3B, RAP1B, NOP56, C6orf141, Z95114.4, BCDIN3D, MEX3A, SLC29A2, ANKDD1A, DNAJA1, IARS1, SNHG31, ANKS1B, ABLIM2, AC145207.7, ZNF845,
RNA5SP146, ENSG00000224043, ENSG00000178836, AC010997.3, GMCL1, AC132872.2, MAX, ELAC2, ZMYM5, ACOX3, RDM1, IKBIP, PEDS1-UBE2V1, ENSG00000169084, FASN, AL158835.2, SEMA3B, EME2, BEND7, ATP6V0D1-DT, TUBA1B, IGLC1, NR1D1, SMIM10, DNASE2,
GFRA2, NDUFV1, HIVEP1, JCAD, LINC01164, ENSG00000272524, DUT-AS1, FOXA1, MAGI1, PLK4, DUSP22, ZEB2, LINC01816, MIR5091, DGUOK, ZMYM4, ADGRD2, NTNG2, ABCA2, INHBB, METTL18, SGSM3, MIR548AL, SAR1A, TTC7A,
ADAM30, ERVK3-1, BX323046.1, RAB5IF, DMAC2, TRPC1, PPM1B, MIR3689F, CGNL1, ANKRD10, RTBDN-AS1, BHLHE41, PIK3IP1, AC008734.2, CLPSL2, AC008875.1, ENSG00000260285, PTPN12, AMD1, FBXO30, HAUS5, CNST, SNHG33, CWC22, AL034428.1,
CYP4F3, AKAP19, PRR15, KATNAL2, SVIL-AS1, ENSG00000260521, ENSG00000283411, RCHY1, HSD17B6, MIR1915, LTBP4, ENSG00000215452, CASP8, NCOA5, AP004609.1, DDX6, TAFA2, ATP6V1A, ENTPD3-AS1, LINC01089, BBC3, DTX1, USP42, MSLN, RHOD,
LOC107984010, ZNF770, GRB7, MTFP1, RBAK-RBAKDN, SNTA1, SARAF, PIBF1, ABHD14A-ACY1, STPG3-AS1, MIR1289-1, KDM5B, MEMO1, ANKRD42, RAVER2, AMPH, PPIF, AL512604.3, KYNU, ADO, SYNGR2, ABHD1, HNRNPM, NR2F6, ENSG00000227271,
GAS6, ENPP7, DGCR8, ENSG00000187952, OTULINL, FZD5, DDX59, ENSG00000260519, UBC, CHEK1, ENSG00000223631, RRAGD, PLCB2, BICDL1, GYS1, ENSG00000266929, SAPCD2, ZNF791, TOMM20, TRIM5, DCLRE1A, L3MBTL2, SNORD54, ENSG00000258404, ATG13,
B3GAT3, ENSG00000259838, AC091493.1, NAA40, AMMECR1L, GRIN3B, MYLIP, ADAM22, SLC38A1, DPY30, PRPF8, NDUFAF8, H2AC25, UCA1, UNC5CL, UTF1, PFDN1, ENSG00000269800, ENSG00000248092, CILK1, DDX5, RPL37A-DT, ARTN, PIGK, ANKRD60,
SIPA1L1-AS1, NRBP1, POLD4, LOC101927702, NFKBID, APEH, SWAP70, BLCAP, NDUFA10, SCARNA13, AC005291.2, MIR3912, DMTF1, SIK3, ICMT, RPS28, ZNF222, PAK4, CFL2, CDK11A, ILF2, CHN1, ZNF841, ENSG00000215493, ENSG00000271022,
SNX1, LITAF, MRGPRG-AS1, FER1L4, FKBP4, TMEM272, GJC2, SLC25A35, ZNF630, DLX2, RP1, RPUSD1, POMGNT1, SPATA32, LINC02052, CUL9, DHX38, FUBP3, ZPLD2P, USP13, ENSG00000234695, ACAD9, JARID2, GAMT, KIF22,
RAB24, CCDC136, TOMM7, NAT9, FAM237A, PPA1, SDE2, ZNF521, MYL12B, ACP1, ENSG00000274322, MIDEAS, HSD11B1-AS1, SIPA1L1, RYR1, OTOP2, ENSG00000257512, MYH9, TLNRD1, GTF2IRD1, GRHL3, MIR3667HG, VANGL2, PXMP4, RPL8P5,
DLL1, LINC01586, PLPBP, KLHDC3, MNMIP1, CATIP-AS1, ENSG00000253618, FAXC, ANKRD20A3P, ADAMTS17, E2F8, SH3BGRL3, CCDC86P2, PPP1R1C, AHCYL1, ENSG00000254590, DLGAP1-AS6, ASF1A, SLC25A16, ZNF407, MCMBP, ENSG00000277599, RIPK1, ACVRL1, MLYCD,
ZNF184, PCDH10, SCAND3, DNAJB12, GIHCG, MIR3928, SGIP1, PIAS4, SPCS1, EPHA10, CSK, ENSG00000261485, SLC38A2, PABPC4L, ZNF582, PNN, AP4S1, P3H2-AS1, ANK1, NDFIP1, FDFT1, BCAT2, NUP160, LIG3, CMTR2,
RPL13P2, ENSG00000270666, AURKB, ENSG00000238141, DMC1, SLC24A4, TBXT, MIPEPP3, COPB1, ARHGAP31, STON1-GTF2A1L, AC100810.3, UQCRC1, ZNF501, CENPX, FOXA2, ZC3H10, ABCA11P, RNY4, IQUB, MTCL2, AC006116.9, PRDM6-AS1, RSL1D1, PCBD2,
AC114488.3, SNRPF, MCRIP2, SGPL1, PKMP3, LHFPL2, RNVU1-23, H2AZ2-DT, ANXA5, RHOT2, TNIP2, PARP9, CCNK, USF1, FAM234B, ATRN, ALG2, AXIN2, SHMT1, ENSG00000283234, SLC25A25, MTA3, CRACR2A, ENSG00000215440, SLC71A2,
ENSG00000255734, CASP7, ANKS3, CCNO, PPP6R3, SLC9B1, PLEKHA1, SNX22, LOXL3, LOC101928295, TCEANC2, PCGF2, SIRPA, ST20, DLG1-AS1, HJURP, LTF, PDHB, LCDR, ENSG00000248126, AL358933.1, OTUD7B, EGFLAM-AS4, RHBDL1, RGS7,
CEP83, PACRGL, ENSG00000259595, ENSG00000174840, GBA1, ZNF699, CFAP410, FAM171A1, TAL1, CT70, RASGRF1, ABCE1, VSIR, ARHGAP44, MCOLN2, TMEM8B, AFG2A, AC022201.2, AL391262.1, NME3, EIF2AK2, LETM1, RCN2, AC104472.1, AC008735.1,
IPMK, CCDC78, UBA3, SAMHD1, RPS6KL1, NIPBL, ENC1, MRPL9, RAC3, TFPI2, ENSG00000230555, TUBA8, SNRNP40, SLC27A5, CMTM2, GSN-AS1, ANAPC7, USO1, C2orf76, ENSG00000258446, TRAPPC6A, ARV1, GFOD3P, CCNYL1, DGUOK-AS1,
AC242426.2, DCLRE1B, KLF11, TGFB2, ENSG00000258957, SURF2, TUSC3, XRCC3, KLHDC1, ENSG00000231188, ATG12, DECR1, OARD1, CLEC4OP, DISP3, RPL31P29, MED29, AC025283.2, ABCA17P, LRTM2, MROH6, MIR200C, H4C1, GPR107, BRCC3,
GTSF1, ZNF787, ABHD12, ASRGL1, CKLF-CMTM1, SORD, ENSG00000224505, GNA13, ENSG00000247735, LRRFIP1, HROB, PPP2R5E, RPAIN, NEK9, KCNAB2, XIST, MAMDC4, NAXD-AS1, ESR2, LAMTOR5, SASS6, ENSG00000258691, MRPS9, AKT2, SCART1,
SLC6A16, RPF2, PAQR3, SLC33A1, HPS4, C3orf52, E2F3, ENSG00000255073, CCDC127, AIM2, NDUFA1, ANLN, MED19, POU3F1, ST3GAL6, PTHLH, MCRS1, ATIC, DNAJC16, FAM86GP, LPIN3, ALG5, LINC00506, GMPPA, AL359694.2,
LAMB3, HID1, RER1, LOC105372705, VILL, C16orf95-DT, VRK2, ENSG00000267552, WSB1, ENSG00000283224, AC087392.5, ATR, LOC124900193, TM4SF1, LINC01623, ENSG00000258411, PCSK7, CFAP43, AL161757.5, CNOT9, LINC01600, ENSG00000272273, ATAT1, ENSG00000245112, NIPSNAP2,
ZFP90, MIMS1, DCUN1D3, PHACTR2, GCHFR, ENSG00000258568, A1BG, SCMH1-DT, ZNF808, TMED3, ENSG00000281938, AC025257.1, DDX23, TMEM198, DEPDC5, METRN, TAPBPL, SPATA7, FBXO48, PDGFRB, CEP95, TMEM223, AC126696.1, FBXW9, ACVR2B,
ZNF223, UXT, SLC7A5, HSPA7, WNT5A, TPM3, COSMOC, TESMIN, LOC124901619, AL354892.1, ENSG00000244573, GPT2, CT75, RNF6, SLC39A11, SLC15A1, FAM171B, DNAL4, USP6NL, SSC5D, OSTF1, WDR11-DT, LTB4R, ARMCX6, RN7SKP30,
ARHGAP18, TIMM17A, ENKD1, LRPPRC, LBHD1, PATL1-DT, CAPNS1, ZBED8L, AC091965.1, STYXL1, DEF6, ARRDC4, ENSG00000246560, RPL34, LINC01278, RAD23B, DNAJC25-GNG10, PDHX, POLR1H, JUNB, UBE3C, HILPDA, CFL1, ENSG00000229435, AC104534.1,
LNCTAM34A, ENSG00000229140, MYO18A, ENSG00000279579, PIGG, SQSTM1, RAB34, CPNE2, ENSG00000266036, MRFAP1, TRIM61, AP3S1, UBL4A, LRRC56, CCNL2, ID1, NIT1, H3C9P, ACLY, PGAP2, PALM2, ENSG00000226644, SLC4A1AP, HOXC6, NACA2,
CGB7, RPL15P11, ENSG00000259702, GPAT4, SLC8A2, LOC105372738, EGLN2, RAB18, PRSS56, SENP8, ONECUT2, ATF7, HAUS6, ENSG00000251396, FIG4, RTF1, SURF6, LZTS2, TRBJ2-7, PTGES2, ALDH1A3, ATOH1, MIR191, GINS3, IMPG1,
KAT6A, MIR200A, NUDT21, EXOC3L2, ENSG00000246334, ZNF252P, SEPHS1P6, FLAD1, CATIP, AC023509.3, C20orf96, CAND1, RPS6KA4, PSD, ENSG00000258743, RNU4ATAC, MROH8, PLEKHM1P1, LINC00937, GSTZ1, MIR5588, AL136131.3, YBEY, DYNLL2-DT, ENSG00000168852,
AC108865.1, SMPDL3A, ENSG00000188460, UBA6, CSGALNACT2, TRIB2, ENSG00000235997, DDX10, STARD9, SLCO5A1-AS1, ATM, SH3GLB1, AC104123.1, IRF7, KCNH2, CDHR3, SLC32A1, ARRB2, CRYZL2P, MAN1B1, LINC01471, UBE2S, MLX, ADRA2C, PHLPP2,
ENSG00000270711, CEP83-DT, HS1BP3, GTF2A1-AS1, PDCD2, SLC16A14, SMARCD1, AP001453.1, HPSE2, TSC22D2, COX6A1, SPPL3, AC113189.1, IER5, ENSG00000272438, AC078852.2, PRPF38B, LOC101926907, MTRF1LP1, BRD7, LOC101928499, ENSG00000279613, TMEM271, AMER1, RAMP2,
TMEM69, LRAT, UBE2N, RNVU1-2, CBLB, ENSG00000279243, SLC7A7, NUF2, HSPA5, DIPK1B, OXNAD1, AC009061.1, ZNF709, PTPN7, ENSG00000255182, ENSG00000253695, C3orf18, KLK2, PTTG1IP, BCAS3, RWDD2B, VPS8, ENSG00000226212, ENSG00000238225, ROCK1,
ERH, ATP2A1-AS1, ERG, PIM3, KDM2B, GPD1, ITGA9-AS1, PRKRA, PDZD2, AC022613.2, MAP1A, RAI1, PAX6, AC093249.2, RTKN2, GYG1, TEAD4, AC026124.2, PRDM11, ADCK5, ENSG00000278953, SLC60A2-DT, CA10, NCS1, AP000894.3,
ENSG00000274547, RASA3, SNORD101, ACAP2, RBM42, LINC03011, ENSG00000255730, BCL2L13, PAG1, RN7SKP160, AHCY, FOXH1, CBY1, PIK3R4, CEP15, ITPKA, PDXDC2P-NPIPB14P, NAGPA, ENSG00000231584, ZNF669, PALM3, DBT, AC110285.5, XRCC1, GALNT5,
PIPOX, PPIA, DYNC1I2, AL031705.1, BLTP1, SLC75A1, BFAR, AL021578.1, ENSG00000257135, CYP4F36P, AC116036.2, GRSF1, OPA3, WIPI1, MTRES1, MRPL16, SLC13A4, BCKDHA, ENSG00000281010, TAF7L, ENSG00000251298, AGPAT2, IGSF11, AFMID, RIMKLB,
CHN2, SEL1L3, PLEKHF2, VPS35L, WDR77, RAD21-AS1, AC002310.2, NALT1, MIF4GD-DT, PHB2, HSPA6, TMED1, AC074099.1, RBM34, SKIC2, RASL11B, PRR36, ZMYND12, S100A11, ENSG00000235084, MTSS1, SEMA3C, LINC02363, C10orf71, EXOSC9,
KCTD6, INPPL1, FLT3, MKS1, DHX40, GATC, SPTBN4, MGAT5B, KTN1-AS1, MOK, TBL1X, ENSG00000230832, MISFA, POP5, SCML2, RPS20, CDK12, MIF4GD, ZMYM1, GSTM3, ZKSCAN2, ME3, AFTPH, AC005920.3, LINC01964,
BLOC1S4, ANKRD36, ENSG00000159712, INTU, IER5L, NELFCD, EEF1A1, SCGB3A1, FHL3, ELMOD1, SLC37A1, FBRS, USP28, RAB3IL1, AL161421.1, EIF3F, DUSP8, DYNC2I2, SNORD33, SNX14, ENSG00000269388, ENSG00000229259, SEC14L2, INTS6, ARSL
